EFHB (Homo sapiens): relations recorded in curated interaction databases

EFHB interacts with ANLN (BioGRID) [PMID 31586073]; MEPCE (BioGRID) [PMID 29845934]; ORAI1 (IntAct) [PMID 30481768]; STIM1 (IntAct) [PMID 30481768].